Structure: pars superior ear
Species: Danio rerio
Database: Alliance of Genome Resources curated wild-type expression
Description: The dorsal part of the ear. Comprises the three semicircular canals, which connect to the utricle.
Identifier: ZFA:0005409
Parent terms: is a anatomical entity; is a anatomical cluster; part of inner ear
Child terms with annotated genes: semicircular canal (85); utricle (49)
Aspect: zebrafish anatomy

Genes expressed here (1):
- chsy1 (chondroitin sulfate synthase 1): (Larval:Protruding-mouth, RNA in situ) PMID:21129728; (Hatching:Long-pec, RNA in situ) PMID:21129728

Further genes annotated to more specific terms (117):
sox10, phex, anos1b, tectb, cabp2b, kcnq1.1, trpv4, gfi1aa, svila, slc25a25a, dre-mir-182, fat1a, otofa, gfi1ab, ptges3a, otog, agr2, gjb8, atp1b2b, dre-mir-183, arf1, adgrg6, clrn2, cnrip1a, bmp7b,
pax5, pink1, ppp3r1b, pou4f1, mir18a, trpc1, lepr, nbl1, aldh1a3, serpini1, slc12a2, slc15a2, otogl, cnrip1b, tecta, tmc1, pax2a, setb, sox2, mettl13, msx3, col2a1a, ap1b1, myo7aa, prps1b,
atp1a1a.5, bmp2b, gjb1a, cabp1b, rsph9, vcana, ugdh, atoh1a, fgf24, eya4, clrn1, pcdh15a, ntrk2b, dacha, cnmd, ppp3r1a, hapln3, anos1a, seta, atp1a1a.4, gsdmeb, hmx4, fmnl3, scn1bb, sparc,
atf5a, atp1b1a, macf1a, otos, bmp4, plek, hdac3, svilc, sox3, hmx2, gja1b, atf5b, otos2, gpc1a, pi4kb, fgf18b, pkd1l1, cahz, vcanb, mgat5, gab1, prps1a, serpina1, elavl4, slc1a3a,
hmx3a, gsdmea, foxm1, sox9b, zpld1a, ush1c, hint2, slc26a5, pvalb9, ncs1a, ctbp2a, tmc2a, tbx1, wls, smpx, fgf17, kcng4b
